complement component 7 deficiency
Rattus norvegicus, Rat Genome Database disease ontology annotations

A complement deficiency that is characterized by recurrent bacterial infections, has material basis in mutation in the C7 gene.

Identifier: DOID:0060300
Synonyms: C7D; C7 deficiency; C7-RELATED CONDITION; C7-RELATED DISORDERS
Parent terms: is a complement deficiency
Evidence codes: ISO sequence orthology

Genes annotated directly (1):
- C7 (complement C7): ISO from CTD; ISO from OMIM; ISO from ClinVar PMID:12869030
